SNU213
Homo sapiens, Harmonizome dataset CCLE Cell Line Gene CNV Profiles

cell line derived from pancreas (Cancer Cell Line Encyclopedia)

Set type: cell line
Association: gene-cell line associations by copy number variation of gene across cell lines
Measurement: copy number variation by microarray

High copy number (231):
ZSCAN21, GPC2, ZKSCAN1, ZNF3, PVRIG, PILRB, PILRA, GJC3, ZSCAN25, TRIM4, AZGP1P1, COPS6, OR2AE1, AZGP1, TMEM225B, CNPY4, LAMTOR4, CASTOR3P, CYP3A5, GAL3ST4, MBLAC1, TRAPPC14, MIR4658, CYP3A7, STAG3,
TAF6, PMS2P1, SPDYE3, MIR5692C2, CYP3A4, CYP3A43, CYP3A7-CYP3A51P, ATP5MF, ZNF655, AP4M1, ATP5MF-PTCD1, CPSF4, ZBED8L, ZKSCAN5, ZNF394, MIR25, MIR106B, MIR93, MCM7, PTCD1, BUD31, ZNF789, C11orf40, ATF7IP, BAIAP2L1,
NPTX2, LINC01277, ZAN, ACHE, SLC12A9, TRIP6, EPHB4, SRRT, UFSP1, GNB2, ZCWPW1, MEPCE, PPP1R35, NYAP1, POP7, GIGYF1, TSC22D4, SPACDR, MOSPD3, TFR2, SAP25, PCOLCE, PCOLCE-AS1, FBXO24, LRCH4,
ACTL6B, AGFG2, EPO, MYH16, TMEM130, MIR3609, ARPC1A, KPNA7, ARPC1B, SMURF1, PDAP1, TRRAP, H4C16, WBP11, H2AJ, GUCY2C, PLBD1, STRAP, EPS8, SMCO3, C12orf60, ART4, TREX2, ARHGDIB, ERP27,
PDE6H, MGP, DERA, RERG, PTPRO, MGAT5, LOC642426, AQP7, NFX1, AQP3, EBLN3P, MIR4476, NOL6, CHMP5, OCM2, CEL, BAG1, SPINK4, SUGT1P1, ANKRD18B, B4GALT1, DNAJA1, APTX, MIR4540, SMU1,
TACC1, MIR4475, VEGFA, RACGAP1P1, DBX2, LINC01512, ANXA2P2, PTENP1, PRSS3, GTPBP2, MRPS18A, ZNF703, NELL2, ALG10, MAD2L1BP, MELK, PPP2R5D, PTCRA, MRPL2, PEX6, CUL7, GNMT, RRP36, KLHDC3, CNPY3,
MEA1, LINC03042, TSPO2, OARD1, APOBEC2, UNC5CL, TREML1, NFYA, ADCY10P1, LRFN2, LSM1, BAG4, TWF1, TTBK1, CRIP3, SLC22A7, LRRC73, TJAP1, DLK2, YIPF3, POLR1C, XPO5, ZNF318, ABCC10, BRF2,
ADGRA2, CLTA, IRAK4, PUS7L, POLH, OR2S2, RSPH9, DNPH1, CUL9, SRF, LOC728024, TREM2, CCIN, RECK, EIF4EBP1, GOT1L1, ASH2L, STAR, DDHD2, PLPP5, PCDH9-AS3, UBAP1, RAB11FIP1, MSMP, GNE,
TMEM117, HINT2, SPAG8, FAM221B, TMEM8B, OR13J1, HRCT1, SPAAR, DCAF12, CIMIP2B, ATP8B5P, RUSC2, PTK7, RPL7L1, PEX39, ADAMTS20, RNF38, TREML3P, TREML2, GLIPR2, ADRB3, TLN1, TPM2, CA9, CREB3,
GBA2, RGP1, MIR4641, FOXP4, PLPBP, ERLIN2

Low copy number (564):
MALT1, OACYLP, ZNF761, C12orf42, CABLES1, BRCA2, TMEM215, TAF1L, CCBE1, LOC284294, SNORD116-29, ZNF483, PTGR1, NEDD4L, TOPORS, TZMP1, RIGI, NDUFB6, CR1L, CTIF, ITGAE, ACO1, ANKRD29, NPC1, RMC1,
FLJ36000, MIR4741, RBBP8, RIOK3, RBM20, LAMA3, SIGLEC5, CSRNP3, ESRRG, LMAN1, RAX, GRP, SLC25A52, B4GALT6, MIR302F, DSC2, DSC1, CPLX4, TRAPPC8, RNF125, RNF138, SLC35D4, TTR, DSC3, LOC100652770,
MEP1B, DSG1, WBP11P1, DSG2, SEC11C, ZNF271P, ZNF24, ZNF396, INO80C, DSG3, LOC100505817, MIR3975, MIR187, C18ORF21, KLHL14, SERPINB2, HMSD, ALPK2, SERPINB13, SERPINB12, SERPINB7, VPS4B, KDSR, SERPINB3, DSG4,
SFTPA1, ZCCHC2, MAPRE2, LOC440040, DTNA, GALNT1, SLC39A6, ELP2, FGF9, LOC400654, SERPINB4, ADGRD1, CDH2, CDH20, TPGS2, SERPINB10, NOL4, MIR4318, KC6, RRAGA, SNORD58B, MIR1539, RPL17, SNORD58A, SNORD58C,
C18orf32, RPL17-C18orf32, SNAPC3, TMEM178B, PIK3C3, SERPINB5, MIR3152, ACAA2, SCARNA17, CHST9, ASXL3, ZNF397, ZSCAN30, SCARNA8, RPS6, PLIN2, MIR5583-2, MIR5583-1, MIR4744, SYT4, STARD6, C18orf54, SNORD109A, SNORD109B, KIAA1328,
PHLPP1, TIMM21, FBXO15, C18orf63, CYB5A, SMAD7, MIP, SPRYD4, GLS2, SNORA37, CER1, POLI, CNPY2, IL23A, PAN2, APOF, STAT2, PSTPIP2, NARS1, FECH, LIPG, SLC14A1, LINC01235, HAUS6, BOD1L2,
ST8SIA3, SERPINB8, NBPF11, PRIM1, DYNAP, ZNF532, FOXD4, NACA, ATP5F1B, PTGES3, SNORD59A, SNORD59B, BAZ2A, TIMELESS, RBMS2, MIR4319, LOC400655, TXNL1, PA2G4, RAB5B, SUOX, RPL41, ZC3H10, RNF41, MYL6,
MYL6B, ESYT1, CS, COQ10A, SLC39A5, NABP2, EPG5, DHX38, CCDC178, PMEL, CDK2, DGKA, RELCH, PYM1, DENND4C, ZDHHC21, CCDC68, RAB27B, HAUS1, RNF152, PSIP1, MPDZ, SIGLEC15, LOC100505474, MMP19,
LOC100505549, ZNF407-AS1, CNDP1, CNDP2, TAC3, ERBB3, RPS26, IKZF4, SMARCC2, ANKRD52, SMIM21, HSD17B6, ARK2N, ATP5F1A, ACER2, PTGR3, TSHZ1, HDHD2, CXXC1, CFAP53, MBD1, AVIL, TSFM, METTL1, EEF1AKMT3,
TMEM198B, DNAJC14, LOC100131655, ORMDL2, GDF11, SARNP, RDH5, CD63, BLOC1S1, TMT1B, ITGA7, BLOC1S1-RDH5, LINC-ROR, TTC39B, LINC00908, DIPK1C, PRODH, LOC389705, LINC01242, NEMP1, NAB2, MYO1A, STAT6, COXFA4L2, MIR1228,
SHMT2, STAC3, NXPH4, LRP1, R3HDM2, ACKR5, ZBTB39, ONECUT2, CDK4, AGAP2, AGAP2-AS1, TSPAN31, ELOA3P, ELOA3DP, ELOA2, ELOA3BP, MIR4743, LINC00583, MIR4320, DTX3, SLC26A10P, B4GALNT1, ARHGEF25, MIR26A2, MARCHF9,
OR6C65, OR6C75, OR6C76, OR6C2, OR2AP1, OR6C70, OR6C68, OR6C4, IER3IP1, AMIGO2, ZNF236, MIR196A2, HOXC10, HOXC13-AS, HOXC11, HOTAIR, HOXC12, HOXC13, CALCOCO1, TYRP1, UHRF2, TPD52L3, ARHGAP9, INHBE, IL33,
RDH16, MBD2, SDR9C7, MIR4665, RANBP6, MLANA, MOCOS, INSL4, ZBTB7C, SLC66A2, HSBP1L1, TXNL4A, PIP4K2C, LOC100506844, ATP23, TNFRSF11A, CTDSP2, LMTK1, CCDC171, ARK2C, CD274, GALR1, OR9K2, OR6C3, SKA1,
PCED1B-AS1, PCED1B, MIR4698, MIR3591, MIR122, DYM, ATF7, NPFF, LOC100652999, PRR13, TARBP2, AMHR2, MAP3K12, SALL3, MBD6, DCTN2, LINC02381, LOC100240734, HOXC8, HOXC6, HOXC9, NFE2, HNRNPA1, OS9, MIR3198-2,
CBX5, COPZ1, MIR148B, RLN2, INHBC, BRD10, DDIT3, MARS1, RPAP3, SP7, SLC61A1, INSL6, ERMP1, ZNF516, MIR4529, CYP27B1, LRIG3, GPR84, ZNF385A, ITGA5, GTSF1, LINC00305, OR6C6, OR6C74, OR10A7,
ATP5MC2, ATP8B1, LOC339298, PCBP2, SP1, LOC100240735, SMUG1, MIR615, HOXC5, HOXC4, FLJ12825, GLI1, CSAD, ITGB7, ZNF740, RARG, IGFBP6, PFDN5, MYG1, AAAS, ENDOU, ESPL1, MIR101-2, RBFA, RIC1,
ADAMTSL1, MUCL1, GLYCAM1, DCD, NCKAP1L, PDE1B, PPP1R1A, LACRT, PARD6G-AS1, RFC5, ZNF407, PIAS2, PDCD1LG2, KIF5A, LURAP1L, RHEBL1, TAMALIN, ATG101, ACVR1B, MC4R, PXN-AS1, SIRT4, PLA2G1B, PXN, BICDL1,
KRT3, KRT1, KRT2, KRT76, KRT18, SLC16A7, PMAIP1, OR10P1, KRT6B, KRT5, KRT6A, KRT6C, KRT73, KRT72, KRT74, KCNH3, MCRS1, FAM186B, SPATS2, SMARCD1, ASIC1, LOC100335030, GPD1, TUBA1C, PEBP1,
PRPH, DNAJC22, C1QL4, TROAP, AQP2, LOC283332, AQP5, TUBA1A, AQP6, RACGAP1, BCDIN3D, BCDIN3D-AS1, MIR1178, PRKAB1, NEUROD4, OR6C1, PLPP6, LRRC10, CCT2, MIR3913-1, MIR3913-2, ADNP2, WSB2, SMAD2, ST8SIA5,
RND1, FIGNL2, DYRK2, ANKRD33, PRKAG1, KMT2D, GLIS3-AS1, WNT10B, DDN, NR4A1, SLC38A2, RAB35, RPLP0, CCNT1, SNORA2B, MSI1, DDX23, CACNB3, LINC00592, KRT7, MIR4701, ADCY6, SOAT2, KRT81, SPMIP11,
SLC48A1, KRT78, KRT79, KRT77, DHH, RIT2, XPOT, MIR1279, LYZ, HRK, KRT71, FMNL3, PRPF40B, TMPRSS12, LIMA1, MIR1293, COX14, CERS5, CSRNP2, RPL6, YEATS4, TESPA1, VSIG10, ZNG1A, TBK1,
MIR548Z, MIR548C, TMBIM6, TUBA1B, LMBR1L, LOC283335, DMAC1, HNF1A-AS1, HNF1A, CDC37L1, CAND1, CNTLN, MIR4472-2, AVPR1A, OAS1, PARD6G, PIGN, SLC4A8, LHX5, FKBP11, KRT80, LYLDT1, ANP32D, ARF3, WNT1,
SUDS3, MIR4498, LALBA, OR8S1, TRIAP1, COX6A1, SRSF9, GATC, SNORA2A, KANSL2, SNORA2C, MIR1291, DYNLL1, NRAV
